Organism: Pseudomonas aeruginosa PAO1
Source: Gene Ontology annotations
Aspect: molecular function
Evidence codes: IBA biological aspect of ancestor; IEA electronic annotation

Genes annotated directly (1):
- ribD: enables, IEA; IBA

GO term: diaminohydroxyphosphoribosylaminopyrimidine deaminase activity
Catalysis of the reaction: 2,5-diamino-6-hydroxy-4-(5-phosphoribosylamino)-pyrimidine + H2O + H+ = 5-amino-6-(5-phosphoribosylamino)uracil + NH4.
Identifier: GO:0008835
Synonyms: 2,5-diamino-6-(ribosylamino)-4(3H)-pyrimidinone 5'-phosphate deaminase activity
Parent terms: is a hydrolase activity, acting on carbon-nitrogen (but not peptide) bonds, in cyclic amidines; is a deaminase activity
